BAZ2B (bromodomain adjacent to zinc finger domain 2B)
Homo sapiens, ChEA3, GTEx co-expression library

Content: the 300 genes whose expression follows the factor's most closely across GTEx samples

Co-expressed genes (300):
POGZ, ARID4B, ZNF638, KMT5B, BLTP1, DMTF1, BPTF, UBN2, MRPS12, YTHDC1, PNISR, AP2S1, ZNF518A, ZNF471, NEDD8, SENP7, DDX17, ZNF793, TIA1, KPNA5, IMP4, PAXBP1, ZNF334, CARF, SMIM12,
RBM5, RALGAPA1, SNF8, PHIP, ZNF451, PHF2, TOMM22, CCNT2, KMT2C, TSC1, SMARCC2, STX16, ZNF135, CCDC66, PHC1, LUC7L3, HNRNPH3, POLR1HASP, POLR2E, TIMM10, ZNF177, BRD10, PAN2, CHD6, GPBP1,
B3GALT6, KLF3-AS1, DIP2A, WDR48, PSMB2, PSMA1, TIMM8A, KMT2A, ZNF83, AGO3, NKTR, CCDC191, THOC1, PSMA5, TNRC6B, IKZF5, TIMM17A, ZNF493, SRSF5, TRA2A, POP7, MAU2, CRAMP1, LENG8, TIMM22,
EMG1, IFT172, ZNF24, ZMAT1, SSBP1, DCTPP1, UPF3A, NINL, APPBP2, PCMTD2, NHP2, LAMTOR2, NCBP2AS2, STOML2, TSC2, NUMA1, FAM32A, BBIP1, MRTO4, DOP1A, TTC14, CLPP, RRP36, IMP3, MRPL4,
SLC25A27, EML5, ZNF780B, SLF2, CEP95, ZNF483, LSM1, GADD45GIP1, HELZ, CPLANE1, PHB1, PSMB4, MRPL52, PHF3, CEP290, FARSA, SRRM1, TMEM223, NME1, ZDHHC17, POLI, ZNF606, C19orf53, MPG, ZRANB2,
ACVR2B, LDHA, GSTO1, PSMD13, MED23, RIC3, ATG101, EFHC1, RBM25, RBM4B, MGA, TMEM203, ARMCX4, ZNF280D, CREBZF, SF3B5, PSME3, ZNF326, ZNF248, POP4, PARP6, PSMB7, WDR27, U2SURP, ZC3H11A,
HIPK1, HAUS5, MBTD1, GOLGA8A, GIGYF1, CCDC124, TRIM33, ZNF462, REV1, CFAP44, RRP9, ZNF37BP, INTU, CEP164, NSD3, TDRP, CEP44, EOLA2-DT, GABPB2, DICER1, POLR2L, SETD5, TUT4, VPS54, SNRNP70,
HNRNPA3, CIRBP, JMJD1C, CLK1, TTLL3, AKAP9, STK36, MRNIP, CPSF6, MRPL12, KAT6B, LUC7L, KCNQ1OT1, EIF5A, TOMM5, PRPF38A, IFT140, SECISBP2, ARGLU1, HNRNPA2B1, TUBGCP6, RSBN1L, ZBTB37, TSR3, PCDHA2,
ZSWIM5, MALAT1, ZNF254, ZNF445, KIAA1328, MAMDC2-AS1, SRSF11, NUTF2, RBM39, PPP5C, TASOR, CDRT4, SNX13, ARHGDIA, AHSA2P, MRPL37, RCOR3, CROCCP3, ZNF607, L3MBTL1, ZNF767P, RPUSD2, ZNRD2, HDAC6, C2CD5,
ZFYVE16, SCO1, BSDC1, UQCC4, NAA10, KIDINS220, POMP, SZT2, TNRC6A, RBM26, TTC28-AS1, WDR6, CDK13, STAG3L5P, CEP162, CTU2, PSMB6, POU2F1, LCOR, MELTF-AS1, SAFB2, MATCAP1, MED27, METTL2A, RSRC2,
ZBTB26, INTS3, ZNF528, KCTD7, ZNF76, ZMYM2, APBB3, MC1R, MRPL20, MED10, PABPN1, SENP6, PAN3, ZNF236, PSMD9, SCFD2, MRPL13, NPHP3, NOP16, TRIM52, TOMM40, SRRM2, ZNF662, ROMO1, MRPL11,
CCDC51, EPM2AIP1, WBP1, BOLA2B, BRD2, EMC8, CFAP91, ZFP14, OST4, NBPF1, ZNF226, ING5, DCUN1D5, GNB1L, PPP1R3E, WDR19, SUPT20H, YTHDC2, RNPC3, LINC02210, PRPF3, CEP295, EP400, GFOD3P, KANSL1
